# Oxidation by Cytochrome P450

Organism: Homo sapiens
Source: miEAA, miRPathDB WikiPathways mature

microRNAs (8):
- hsa-miR-378a-3p
- hsa-miR-422a
- hsa-miR-4683
- hsa-miR-4690-5p
- hsa-miR-4781-3p
- hsa-miR-6748-5p
- hsa-miR-6757-5p
- hsa-miR-7160-3p
